Organism: Homo sapiens
Source: Rat Genome Database disease ontology annotations
Evidence codes: EXP inferred from experiment; IAGP association of genotype and phenotype; IDA direct assay; IEP expression pattern; IMP mutant phenotype; ISO sequence orthology

Genes annotated directly (215):
- CCK: ISO PMID:15647484
- NLGN2 (neuroligin 2): ISO PMID:23891900
- PROKR1: EXP from CTD PMID:16793879
- DUSP6: treatment, ISO PMID:22901764
- PLA2G4A: ISO PMID:16203828
- IL33R: EXP from CTD PMID:40097042
- EPHA4: ISO PMID:16959251
- IGF1: EXP from CTD PMID:9452187
- HTR2A: EXP from CTD PMID:17888573; ISO PMID:20039957; ISO PMID:20531396; 1 more
- COMT: EXP from CTD PMID:28195063; ISO PMID:20726980
- BACE1: ISO PMID:28012171
- SIN3A (SIN3 transcription regulator family member A): ISO PMID:17553988
- PTAFR: treatment, ISO PMID:16925995
- GRM8: ISO PMID:17113112
- KCNQ3: ISO PMID:23352759
- CX3CL1: ISO PMID:19249394 | treatment, ISO PMID:22647647
- CACNA1I: ISO PMID:17112407
- P2RX3: EXP from CTD PMID:19383439
- MAPK1: EXP from CTD PMID:12941468
- ERBB4: ISO PMID:30989724
- NOS2: EXP from CTD PMID:17989504
- ADRA1A: ISO PMID:10841349
- GFRA1: ISO PMID:16464682
- IL13: treatment, IDA PMID:11399514
- AGER: EXP from CTD PMID:25014009 | treatment, ISO PMID:24077211; ISO PMID:25014009
- ANO3 (anoctamin 3): ISO PMID:23872594
- NRG1: ISO PMID:22212401; ISO PMID:30989724
- HOXD1: EXP from CTD PMID:21151121
- CNR2: EXP from CTD PMID:17572696
- MAPK7: EXP from CTD PMID:17237256
- ESR2: ISO PMID:17056036; ISO PMID:19285805
- ITGA5: ISO PMID:14984413; ISO PMID:15836982
- TRPA1: EXP from CTD PMID:18234885; ISO PMID:18954467 | treatment, ISO PMID:26393428; ISO PMID:27812120
- IL10: EXP from CTD PMID:17174526; ISO PMID:23957449 | treatment, IMP PMID:24077211; ISO PMID:22820166
- ITPR1: ISO PMID:25972297
- TPH2: ISO PMID:27983993
- ADRA2C: ISO PMID:20007733
- ALOX5: EXP from CTD PMID:12582831
- MFN2: EXP from CTD PMID:28587902; ISO PMID:28587902
- F2R: ISO PMID:11877315; ISO PMID:12717003 | severity, ISO PMID:19674841
- VIP: EXP from CTD PMID:12787826
- ADRB1: ISO PMID:19283893
- CRHR1: EXP from CTD PMID:28434951
- PRKCE: EXP from CTD PMID:11738263
- THBD: EXP from CTD PMID:27474498 | treatment, IDA PMID:24004409
- MECP2 (methyl-CpG binding protein 2): EXP from CTD PMID:33010341
- SYN2: EXP from CTD PMID:18701217
- NOS1: EXP from CTD PMID:19300402; ISO PMID:23909597
- TRPC6: ISO PMID:19439599
- ADORA1: ISO PMID:20065990
- OPRK1: treatment, ISO PMID:16924480
- KNG1: EXP from CTD PMID:10401557; ISO PMID:20868656
- P2RY12: ISO PMID:20136836; ISO PMID:20398327
- PRKCB: ISO PMID:16360284
- CYBB: ISO PMID:20679217
- BDKRB2: EXP from CTD PMID:17989505; ISO PMID:10188975; ISO PMID:19300402
- PPP2CA: ISO PMID:26732138
- CXCL8: EXP from CTD PMID:10401557
- DRD3: EXP from CTD PMID:20433900
- STAT3: treatment, ISO PMID:24098399
- PTGER4: treatment, ISO PMID:20423341
- PRKCG: EXP from CTD PMID:19955894 | treatment, IEP PMID:12560106
- FCGR1A: ameliorates, ISO PMID:32510872
- TNFRSF1A: ISO PMID:12752784; ISO PMID:20417692; ISO PMID:21145890; 1 more | treatment, ISO PMID:21712071; ISO PMID:24257399
- MC4R: ISO PMID:20081244
- AQP4: ISO PMID:16219025
- CLCN1: IAGP from ClinVar PMID:10430417
- PTGER3: ISO PMID:17413918
- HNF1A: IAGP from ClinVar PMID:25741868
- HTR7 (5-hydroxytryptamine receptor 7): ISO PMID:21693130; ISO PMID:21843960
- IL2 (interleukin 2): ISO PMID:12755376; ISO PMID:22189457 | treatment, ISO PMID:18423867
- PROK2: EXP from CTD PMID:16793879
- OPRL1: ISO PMID:12106803
- EDN1: EXP from CTD PMID:19429182; ISO PMID:23347081 | susceptibility, ISO PMID:15664691
- CFL1: ISO PMID:24962708
- ADRA2A: ISO PMID:17959985
- CAPN2: treatment, ISO PMID:25150005
- SLC12A5: EXP from CTD PMID:20086212
- SLC17A8: ISO PMID:22160634
- NGF: EXP from CTD PMID:20457222; ISO PMID:11425916; ISO PMID:16203088; 2 more | treatment, ISO PMID:22839415; ISO PMID:27208420
- PTHLH: EXP from CTD PMID:16769263
- IL1R1: ISO PMID:11585580; ISO PMID:19022353
- MIR381: treatment, ISO PMID:30142543
- CCR2: ISO PMID:18076762; ISO PMID:18419759; ISO PMID:22721162; 3 more
- TRPC1: ISO PMID:19439599
- NTSR1 (neurotensin receptor 1): ISO PMID:22396077
- NECTIN1: ISO PMID:27394444
- C3: ISO PMID:23588254
- IL6: EXP from CTD PMID:10401557; ISO PMID:18988309; ISO PMID:23953943
- TLR4: IDA PMID:24204973; ISO PMID:15809417; ISO PMID:20714435
- PRKCZ: EXP from CTD PMID:27899695
- BDNF: IDA PMID:21864655; ISO PMID:10779676; ISO PMID:11425916; 4 more
- PAWR: treatment, ISO PMID:17179954
- GRK2: severity, ISO PMID:22796071 | treatment, ISO PMID:25466829; ISO PMID:26064176; ISO PMID:26935064
- AKR1B1: ISO PMID:12505670
- ADM: EXP from CTD PMID:17043245; ISO PMID:17043245
- ALOX12: EXP from CTD PMID:12582831
- PRKG1 (protein kinase cGMP-dependent 1): treatment, ISO PMID:14973199
- MAPK3 (mitogen-activated protein kinase 3): EXP from CTD PMID:12941468
- ITGB1: ISO PMID:14984413; ISO PMID:15836982
- CALCA: EXP from CTD PMID:12787826; ISO PMID:21958434
- NTRK1: ISO PMID:17667845; ISO PMID:20351485
- MIR17: severity, ISO PMID:26222740
- DUSP1: treatment, ISO PMID:22540262; ISO PMID:22901764
- IL1A: EXP from CTD PMID:12727271
- EP300: ISO PMID:25263804
- TNF: EXP from CTD PMID:10401557; ISO PMID:10825476; ISO PMID:16675114; 4 more
- INSR: EXP from CTD PMID:18331706 | treatment, ISO PMID:23511693
- MMP3 (matrix metallopeptidase 3): EXP from CTD PMID:18754875; ISO PMID:22056600
- CAT: treatment, ISO PMID:23658840; ISO PMID:23952340
- CXCR2: ISO PMID:19283893
- TNFRSF1B (TNF receptor superfamily member 1B): ISO PMID:18463260; ISO PMID:22652595
- CHRNA5: ameliorates, ISO PMID:15652389
- CXCL12: ISO PMID:28638088
- MPZ: EXP from CTD PMID:16676325
- IL1RN: EXP from CTD PMID:15317861; IDA PMID:22933159; ISO PMID:23092240 | severity, ISO PMID:10903985 | treatment, IDA PMID:17959986
- CRCP: ISO PMID:12895509
- IL6R (interleukin 6 receptor): ISO PMID:23953943
- CX3CR1: ISO PMID:16324111; ISO PMID:19959384; ISO PMID:20524966; 3 more
- NPY (neuropeptide Y): treatment, ISO PMID:19556004
- MTOR: ISO PMID:24382350
- PENK: treatment, IDA PMID:23235561
- CARTPT (CART prepropeptide): EXP from CTD PMID:21167239
- BECN1: ISO PMID:23665054
- NEFH: treatment, ISO PMID:21071147
- SCN11A: EXP from CTD PMID:23264124
- MAPK8: EXP from CTD PMID:27093858
- MEN1 (menin 1): ISO PMID:20369282
- F2: ISO PMID:16251448
- TCF7L2: EXP from CTD PMID:33607128
- CCL5: ISO PMID:18076762; ISO PMID:18656466
- GAL: EXP from CTD PMID:12787826
- PTGER2: ISO PMID:17413918
- TGFBR1: ISO PMID:26645248
- CSK (C-terminal Src kinase): EXP from CTD PMID:16769263
- RGS4: treatment, ISO PMID:27641322
- ESR1: ISO PMID:19285805
- CACNA2D1: EXP from CTD PMID:11245671
- TRPV4: EXP from CTD PMID:18234883
- CTSS: ISO PMID:21802389; ISO PMID:22213084
- SRC: ISO PMID:27394444
- PNOC: EXP from CTD PMID:12665541; ISO PMID:31932450
- IL18: treatment, ISO PMID:19036970
- GFAP: EXP from CTD PMID:27093858; ISO PMID:16219025
- TLR2: ISO PMID:17355971; ISO PMID:24204973
- GRIN2B: EXP from CTD PMID:20042082 | treatment, ISO PMID:24204988
- GJA1 (gap junction protein alpha 1): EXP from CTD PMID:34286406; ISO PMID:23374942 | treatment, ISO PMID:24631560
- GRIN1 (glutamate ionotropic receptor NMDA type subunit 1): EXP from CTD PMID:27093858
- KCNC4: ISO PMID:17855600
- PTGS1: EXP from CTD PMID:17989504; ISO PMID:17413918
- IL33: ISO PMID:29329586
- SPARC: EXP from CTD PMID:20714283
- TAC1: EXP from CTD PMID:10499367
- IL1B: EXP from CTD PMID:10401557; IDA PMID:8741165; ISO PMID:15317861; 2 more
- MIR96 (microRNA 96): treatment, ISO PMID:24234845
- JAK2: ISO PMID:18636982 | treatment, ISO PMID:23511693
- ANXA1 (annexin A1): ISO PMID:21990306; ISO PMID:9222544
- CHRNA7: ameliorates, ISO PMID:20619541
- FOS: EXP from CTD PMID:27093858; ISO PMID:22160634
- KMO: treatment, ISO PMID:26524415
- CCL2 (C-C motif chemokine ligand 2): EXP from CTD PMID:17881535; ISO PMID:18419759; ISO PMID:20737477; 2 more
- RAF1: EXP from CTD PMID:18976650
- AIF1: EXP from CTD PMID:27093858; ISO PMID:17284346
- MIR15B: ISO PMID:28012171
- CCR5: ISO PMID:18076762; ISO PMID:22033364; ISO PMID:23147416; 1 more
- EPHX2: ISO PMID:16962614
- ITGA1: ISO PMID:14984413; ISO PMID:15836982
- TRPV1: EXP from CTD PMID:12151517; ISO PMID:21958434 | treatment, ISO PMID:15615864; ISO PMID:15837818; ISO PMID:16420034; 1 more
- PTGER1: EXP from CTD PMID:11375261; ISO PMID:17413918
- KCNK2: ISO PMID:16675954
- FTO: treatment, ISO PMID:34102854
- BDKRB1: EXP from CTD PMID:17989505; ISO PMID:12637034; ISO PMID:12927641
- CACNA1B: ISO PMID:17567797
- GRIA1: treatment, ISO PMID:27816787
- GRIN2A: ISO PMID:29758384
- MAP1LC3A: ISO PMID:23665054
- MAPK9: EXP from CTD PMID:27093858
- CACNA1H: EXP from CTD PMID:19577366
- PTGES3 (prostaglandin E synthase 3): ISO PMID:16192391
- P2RX2: EXP from CTD PMID:19383439
- CSF3: treatment, IDA PMID:24253780
- ABAT: treatment, ISO PMID:24890317
- DLG4: ISO PMID:20531396
- CAMK2A: EXP from CTD PMID:20053885; ISO PMID:18042863
- HMGB1: EXP from CTD PMID:27474498 | treatment, ISO PMID:24077211; ISO PMID:30142543
- LEPR: EXP from CTD PMID:29143802
- MAP2K3: onset, ISO PMID:19427893
- NGFR (nerve growth factor receptor): treatment, ISO PMID:23324933
- CCKBR: EXP from CTD PMID:11880531; ISO PMID:15647484
- GDNF: EXP from CTD PMID:20457222
- AVP: EXP from CTD PMID:9613798
- P2RX4: treatment, ISO PMID:29927790
- NTRK2: ISO PMID:12470870; ISO PMID:21958434
- IL17A: ISO PMID:23192794 | treatment, ISO PMID:23246025
- PDYN: EXP from CTD PMID:17670969
- PTGS2: EXP from CTD PMID:17112505; ISO PMID:15464832
- ITGA3: ISO PMID:14984413; ISO PMID:15836982
- CNR1: EXP from CTD PMID:17572696
- AGT: EXP from CTD PMID:9613798
- OPRM1: EXP from CTD PMID:17996026
- HIF1A: ISO PMID:18691814
- POMC: treatment, ISO PMID:19934807
- CXCR4: ISO PMID:28638088 | treatment, ISO PMID:30142543
- GAD1: ISO PMID:27277808 | treatment, IDA PMID:26752351
- TACR1 (tachykinin receptor 1): EXP from CTD PMID:15964684
- ENPP2: treatment, ISO PMID:20392816
- MIR502 (microRNA 502): ISO PMID:27277808
- GPER1: EXP from CTD PMID:25280432
- ADK: ISO PMID:11423084; ISO PMID:9932716
- MC1R: EXP from CTD PMID:19996949
- JAK3: treatment, ISO PMID:21434883
- NTF3: EXP from CTD PMID:15659614
- TNFRSF11B: EXP from CTD PMID:16769263
- SCN10A: EXP from CTD PMID:16545521; ISO PMID:19070548
- ITGA2: EXP from CTD PMID:18234883

Disease: Hyperalgesia
An increased sensation of pain or discomfort produced by mimimally noxious stimuli due to damage to soft tissue containing NOCICEPTORS or injury to a peripheral nerve.
Identifier: DOID:9002211
Synonyms: Allodynia; Allodynias, Tactile; Allodynias, Thermal; Hyperalgesia, Primary; Hyperalgesias; Hyperalgesia, Secondary
Parent terms: is a Pain; is a Somatosensory Disorders
